# chondroitin sulfate biosynthetic process (GO:0030206)

Organism: Caenorhabditis elegans
Source: WormEnrichr library GO Biological Process AutoRIF Predicted zscore
Set type: genes predicted for the term from their co-expression with genes already linked to it

Genes (200):
abi-1, acly-2, acs-13, acs-19, acs-4, C01F1.6, C06A1.4, C14B1.7, C16C10.1, C17H12.2, C27D9.1, C50B6.3, C50E3.11, C50E3.5, car-1, cbd-1, cdc-48.1, ced-3, cept-2, cey-2, cey-3, cgh-1, chin-1, chs-1, cht-3,
clk-2, cpar-1, cpb-3, cpg-1, cpg-2, cpg-3, cpn-1, ctns-1, cye-1, cyld-1, cyn-7, cyp-31A2, cyp-31A3, cyp-31A5, D1044.6, D1054.10, dab-1, dagl-2, daz-1, dgtr-1, dpf-5, dro-1, E02H9.7, egg-1, egg-2,
egg-3, egg-4, egg-5, egg-6, elli-1, ent-5, F12E12.6, F31F6.1, F33E11.2, F43D2.2, F54D11.3, F54E12.2, F55A11.7, F56C9.6, gfat-1, gfat-2, gla-3, gld-1, gldi-2, gldi-5, glh-2, gln-5, glp-1, gyg-2, H05L14.2,
him-3, hpo-40, hrde-1, hxk-1, ife-3, ima-1, ima-2, inpp-4B, inpp-5K, inx-8, K04C1.5, K09D9.12, K11H3.4, K11H3.8, K12D12.5, kca-1, lbp-9, lin-41, lotr-1, lst-4, maph-1.2, marc-3, memi-1, memi-2, memi-3,
mex-1, mex-5, mip-1, mip-2, mre-11, mrp-4, mrp-7, msh-6, nefr-1, nemp-1, nos-1, npp-14, npp-9, oma-2, oops-1, par-3, parp-1, perm-1, perm-2, pipp-4P, plk-2, plk-3, pod-1, ppm-1.A, ptc-1,
puf-10, puf-11, puf-3, puf-5, puf-8, pup-2, pygl-1, R04D3.3, R07B7.2, R10H10.7, R119.1, rev-3, rga-3, rme-2, rml-1, rnp-8, rpl-11.1, rskn-1, scav-2, sel-5, sep-1, skpo-1, slfl-5, snpc-1.2, spe-39,
sqv-1, sqv-2, sqv-4, sqv-5, stha-3, syx-18, T01C3.3, T04A8.7, T05H10.1, T09F3.2, T10C6.7, T19B4.5, T21B10.3, T22D1.5, T23B12.6, T24D1.3, tbcd-1, tcc-1, tdc-1, ubxn-6, ule-3, ule-5, usip-1, vha-7, vit-1,
vit-2, vit-3, vit-4, vit-5, vit-6, vps-35, W06B4.1, W08F4.3, wago-1, wago-4, wdr-5.3, wee-1.3, xnd-1, Y41D4B.4, Y43E12A.3, Y53C12A.11, Y56A3A.16, Y59A8B.21, Y65A5A.2, Y75B12B.1, ZK637.6, ZK973.1, ztf-20, zwl-1, zyg-11
